Organism: Xenopus tropicalis
Source: Gene Ontology annotations
Aspect: cellular component
Evidence codes: IBA biological aspect of ancestor; IEA electronic annotation

Genes annotated directly (3):
- naa38: part of, IEA
- naa35: part of, IEA; IBA
- naa30: part of, IEA; IBA

GO term: NatC complex
A conserved complex that catalyzes the transfer of an acetyl group to the N-terminal residue of a protein acceptor molecule that has a Met-Ile, Met-Leu, Met-Trp, or Met-Phe N-terminus. In Saccharomyces the complex includes Mak3p, Mak10p, and Mak31p.
Identifier: GO:0031417
Synonyms: N-terminal acetyltransferase C complex
Parent terms: is a N-terminal protein acetyltransferase complex
